Organism: Homo sapiens
Source: Enrichr library DisGeNET
Set type: genes associated with a disease
Resource: https://www.disgenet.org

Genes (11):
- ABCB1 (ATP binding cassette subfamily B member 1)
- ABCC1 (ATP binding cassette subfamily C member 1 (ABCC1 blood group))
- CAT (catalase)
- CHAT (choline O-acetyltransferase)
- G6PD (glucose-6-phosphate dehydrogenase)
- MDM4 (MDM4 regulator of p53)
- MSH3 (mutS homolog 3)
- SGCG (sarcoglycan gamma)
- SLC4A1 (solute carrier family 4 member 1 (Diego blood group))
- TBC1D9 (TBC1 domain family member 9)
- UGT1A1 (UDP glucuronosyltransferase family 1 member A1)

Set: Kernicterus
